microRNA set: TPT1
Species: Homo sapiens
Database: miEAA, NPInter mature

microRNAs (67):
- hsa-miR-27b-3p
- hsa-miR-142-3p
- hsa-miR-489-3p
- hsa-miR-1184
- hsa-miR-298
- hsa-miR-658
- hsa-miR-1255a
- hsa-miR-509-3p
- hsa-miR-1976
- hsa-miR-16-1-3p
- hsa-miR-200c-3p
- hsa-miR-1248
- hsa-miR-433-3p
- hsa-miR-375-3p
- hsa-miR-1272
- hsa-miR-103a-2-5p
- hsa-miR-1205
- hsa-miR-218-1-3p
- hsa-miR-1237-3p
- hsa-miR-216a-3p
- hsa-miR-452-3p
- hsa-miR-200b-5p
- hsa-miR-509-3-5p
- hsa-miR-1255b-5p
- hsa-miR-374b-3p
- hsa-miR-33a-3p
- hsa-miR-615-3p
- hsa-miR-429
- hsa-miR-211-5p
- hsa-miR-33b-3p
- hsa-miR-331-3p
- hsa-miR-1914-3p
- hsa-miR-204-5p
- hsa-miR-338-3p
- hsa-miR-425-5p
- hsa-miR-129-5p
- hsa-miR-758-3p
- hsa-miR-381-3p
- hsa-miR-888-3p
- hsa-miR-125a-3p
- hsa-miR-892a
- hsa-miR-138-2-3p
- hsa-miR-1294
- hsa-miR-657
- hsa-miR-652-3p
- hsa-miR-511-5p
- hsa-miR-6893-3p
- hsa-miR-147a
- hsa-miR-449b-3p
- hsa-miR-339-5p
- hsa-miR-4318
- hsa-miR-1206
- hsa-miR-764
- hsa-miR-644a
- hsa-miR-3681-3p
- hsa-miR-613
- hsa-miR-575
- hsa-miR-1322
- hsa-miR-218-2-3p
- hsa-miR-552-3p
- hsa-miR-2113
- hsa-miR-3182
- hsa-miR-3188
- hsa-miR-1249-3p
- hsa-miR-425-3p
- hsa-miR-17-3p
- hsa-miR-650
